Organism: Homo sapiens
Source: Harmonizome dataset Reactome Pathways 2024
Set type: pathway
Association: protein-pathway associations from curated pathways
Measurement: association by literature curation

Genes (10):
- GNAQ (G protein subunit alpha q)
- MARCKS (myristoylated alanine rich protein kinase C substrate)
- CHRM3 (cholinergic receptor muscarinic 3)
- GNA15 (G protein subunit alpha 15)
- PRKCA (protein kinase C alpha)
- PLCB1 (phospholipase C beta 1)
- GNA14 (G protein subunit alpha 14)
- PLCB3 (phospholipase C beta 3)
- GNA11 (G protein subunit alpha 11)
- PLCB2 (phospholipase C beta 2)

Gene list: Acetylcholine regulates insulin secretion
Link: https://reactome.org/PathwayBrowser/#/R-HSA-399997
